# nephronophthisis 11

Organism: Homo sapiens
Source: Rat Genome Database disease ontology annotations
Evidence codes: IAGP association of genotype and phenotype

A nephronophthisis that has material basis in homozygous or compound heterozygous mutation in the TMEM67 gene on chromosome 8q22.1.

Genes annotated directly (1):
- TMEM67 (transmembrane protein 67): IAGP from ClinVar; IAGP from OMIM; IAGP from ClinVar PMID:17160906; 16 more

Identifier: DOID:0111118
Synonyms: NPHP11
Parent terms: is a nephronophthisis
